Organism: Homo sapiens
Source: miEAA, miRTarBase mature

microRNAs (83):
hsa-miR-4273, hsa-miR-4279, hsa-miR-576-3p, hsa-miR-3613-3p, hsa-miR-150-5p, hsa-miR-520g-3p, hsa-miR-4668-5p, hsa-miR-372-3p, hsa-miR-619-5p, hsa-miR-1208, hsa-miR-1976, hsa-miR-4731-5p, hsa-miR-155-5p, hsa-miR-302b-3p, hsa-miR-4310, hsa-miR-3152-5p, hsa-miR-4722-3p, hsa-miR-106a-5p, hsa-miR-512-3p, hsa-miR-20b-5p, hsa-miR-6739-3p, hsa-miR-6829-3p, hsa-miR-6894-3p, hsa-miR-6737-3p, hsa-miR-15b-5p,
hsa-miR-186-3p, hsa-miR-6791-3p, hsa-miR-519d-3p, hsa-miR-660-3p, hsa-miR-15a-5p, hsa-miR-302d-3p, hsa-miR-7156-5p, hsa-miR-195-5p, hsa-miR-6747-3p, hsa-miR-4524a-3p, hsa-miR-3116, hsa-miR-661, hsa-miR-520e-3p, hsa-miR-373-3p, hsa-miR-107, hsa-miR-106b-5p, hsa-miR-6514-3p, hsa-miR-1304-3p, hsa-miR-7107-5p, hsa-miR-6778-3p, hsa-miR-302e, hsa-miR-103a-3p, hsa-miR-6504-3p, hsa-miR-520b-3p, hsa-miR-1182,
hsa-miR-302a-3p, hsa-miR-6760-3p, hsa-miR-20a-5p, hsa-miR-4677-5p, hsa-miR-93-5p, hsa-miR-6506-5p, hsa-miR-526b-3p, hsa-miR-4774-3p, hsa-miR-2117, hsa-miR-5193, hsa-miR-520h, hsa-miR-5683, hsa-miR-520a-3p, hsa-miR-16-5p, hsa-miR-1258, hsa-miR-4524b-3p, hsa-miR-6807-5p, hsa-miR-5589-5p, hsa-miR-6727-3p, hsa-miR-520d-3p, hsa-miR-5008-3p, hsa-miR-4252, hsa-miR-3658, hsa-miR-7157-5p, hsa-miR-6882-3p,
hsa-miR-7157-3p, hsa-miR-5588-3p, hsa-miR-1234-3p, hsa-miR-17-5p, hsa-miR-548e-5p, hsa-miR-302c-3p, hsa-miR-520c-3p, hsa-miR-5089-5p

microRNA set: LRIF1
